microRNA set: manganese ion transmembrane transporter activity (GO:0005384)
Species: Mus musculus
Database: miEAA, GO Annotations indirect mature

microRNAs (37):
mmu-miR-669f-3p mmu-miR-466i-3p mmu-miR-1839-5p mmu-miR-467f mmu-miR-362-3p mmu-miR-9-5p mmu-miR-466e-5p mmu-miR-466a-5p mmu-miR-298-5p mmu-miR-500-3p mmu-miR-758-3p mmu-miR-466f-3p mmu-miR-582-5p mmu-miR-466o-3p mmu-miR-24-3p mmu-miR-1967 mmu-miR-466i-5p mmu-miR-1187 mmu-miR-329-3p mmu-miR-15a-5p mmu-miR-466n-3p mmu-miR-132-3p mmu-miR-717 mmu-miR-804 mmu-miR-709
mmu-miR-466q mmu-miR-501-3p mmu-miR-466d-5p mmu-miR-466p-5p mmu-miR-212-3p mmu-miR-466k mmu-miR-1193-5p mmu-miR-466l-5p mmu-miR-3097-3p mmu-miR-425-5p mmu-miR-466m-3p mmu-miR-379-5p
